choline transmembrane transporter activity
Homo sapiens, Gene Ontology annotations

Enables the transfer of choline from one side of a membrane to the other. Choline (2-hydroxyethyltrimethylammonium) is an amino alcohol that occurs widely in living organisms as a constituent of certain types of phospholipids and in the neurotransmitter acetylcholine.

Identifier: GO:0015220
Synonyms: choline permease activity
Parent terms: is a transmembrane transporter activity
Child terms with annotated genes: choline:sodium symporter activity (1)
Aspect: molecular function
Evidence codes: EXP inferred from experiment; IBA biological aspect of ancestor; IDA direct assay; IEA electronic annotation; IMP mutant phenotype; TAS traceable author statement

Genes annotated directly (17):
- SLC44A2 (solute carrier family 44 member 2 (CTL2 blood group)): enables, TAS PMID:10677542; EXP PMID:19236841; IDA PMID:20410607; IDA PMID:23651124; 3 more
- SLC35F3 (solute carrier family 35 member F3): enables, IDA PMID:40972734
- SLC35F5 (solute carrier family 35 member F5): enables, IDA PMID:40972734
- SLC44A3 (solute carrier family 44 member 3): enables, TAS; IEA
- FLVCR1 (FLVCR choline and heme transporter 1): enables, IDA PMID:37100056; IDA (part of phospholipid biosynthetic process) PMID:38693265; IDA PMID:38778100; IMP PMID:39306721; 1 more
- SLC22A2 (solute carrier family 22 member 2): enables, IDA PMID:40972734; IDA (has start location cytoplasmic side of plasma membrane; has target end location external side of plasma membrane) PMID:9687576; IEA
- SLC22A1 (solute carrier family 22 member 1): enables, IDA PMID:40972734; IEA
- SLC5A7 (solute carrier family 5 member 7): enables, IDA PMID:11027560; IDA PMID:11068039; IMP PMID:11068039; IMP PMID:12237312; 8 more
- FLVCR2 (FLVCR choline and putative heme transporter 2): enables, IDA (occurs in plasma membrane) PMID:38302740; IDA PMID:38778100; IDA PMID:40972734; IEA
- SLC22A3 (solute carrier family 22 member 3): enables, IDA PMID:40972734
- SLC35G4 (solute carrier family 35 member G4): enables, IDA PMID:40972734
- SLC35F2 (solute carrier family 35 member F2): enables, IDA PMID:40972734
- SLC35F4 (solute carrier family 35 member F4): enables, IDA PMID:40972734
- SLC44A5 (solute carrier family 44 member 5): enables, IDA PMID:23651124; TAS; IEA
- SLC44A1 (solute carrier family 44 member 1): enables, TAS PMID:10677542; IDA (occurs in monocyte) PMID:16319125; EXP PMID:19236841; IDA PMID:19357133; 7 more
- SLC44A4 (solute carrier family 44 member 4): enables, IDA PMID:23651124; IMP PMID:28013291; TAS; IEA
- SLC25A48 (solute carrier family 25 member 48): enables, IDA PMID:38977856; IDA PMID:39084256; IMP PMID:39111307; IEA

Shown not to apply (1):
- SLC44A2 : enables, IDA PMID:10677542; IDA PMID:20665236
